positive regulation of DNA biosynthetic process
Homo sapiens, Harmonizome dataset GO Biological Process Annotations 2025

Any process that activates or increases the frequency, rate or extent of DNA biosynthetic process. (Gene Ontology, GO_2000573)

Link: http://amigo.geneontology.org/amigo/term/GO:2000573
Set type: biological process
Association: gene-biological process associations from curated gene annotations
Measurement: association by literature curation

Genes (42):
DKC1, RFC4, RFC2, SMOC2, NAF1, WRAP53, PDGFB, HSP90AA1, CHTF8, PRKD2, POT1, DSCC1, HNRNPD, RFC3, CCT3, USP1, CCT4, RFC5, CTNNB1, FBXO4, FGF13, PTGES3, VEGFA, ATM, PCNA,
FGFR4, POLG2, PARN, PDGFRB, TNKS, RGCC, CCT7, CCT6A, TCP1, CCT5, SERPINA2, SOS1, HNRNPA1, CHTF18, TNKS2, CCT8, CCT2
